pelvic fin lepidotrichium
Danio rerio, ZFIN single-gene phenotypes, by affected structure or process

Lepidotrichium which is part of the pelvic fin.

Identifier: ZFA:0001552
Synonyms: pelvic fin lepidotrichia; pelvic fin ray
Parent terms: is a lepidotrichium; part of pelvic fin skeleton
Aspect: zebrafish anatomy

Genes whose perturbation gives this phenotype (3):
- kremen1 (kringle containing transmembrane protein 1): (absent) krm<tc227d/tc227d> ZDB-PUB-970210-21
- rspo2 (R-spondin 2): (hypoplastic) rspo2<js201/js201> ZDB-PUB-141203-53
- vav2 (vav guanine nucleotide exchange factor 2): (decreased length) vav2<ty127/+> ZDB-PUB-970108-4; (malformed) vav2<ty127/+> ZDB-PUB-970108-4
